ATP citrate synthase activity
Canis lupus familiaris, Gene Ontology annotations

Catalysis of the reaction: acetyl-CoA + ADP + H+ + oxaloacetate + phosphate = ATP + citrate + CoA.

Identifier: GO:0003878
Synonyms: ATP-citrate (pro-S)-lyase activity
Parent terms: is a acyltransferase activity, acyl groups converted into alkyl on transfer
Aspect: molecular function
Evidence codes: IBA biological aspect of ancestor; IEA electronic annotation

Genes annotated directly (1):
- ACLY (ATP citrate lyase): enables, IEA; IBA
